# AAAGCUA

Organism: Gallus gallus
Source: miEAA, miRBase Seed family mature

microRNAs (1):
gga-miR-9-3p
